PRDM15
Mus musculus, Enrichr library JASPAR PWM Mouse 2025

Set type: genes with a predicted binding motif of a transcription factor near the promoter
Resource: https://jaspar.elixir.no/

Genes (2499):
Aacs, Aadacl4, Aanat, Aar2, Aars1, Aatk, Abcb1b, Abcc1, Abcg8, Abhd11, Abhd14a, Abhd14b, Abhd17a, Abhd3, Abitram, Acaa1a, Acad10, Acap1, Acbd4, Accs, Acer3, Ackr3, Ackr4, Acot1, Acot9,
Acox2, Acp5, Acsl6, Actbl2, Actl6b, Actmap, Actr5, Actrt3, Acvr2a, Adam2, Adam20, Adamts2, Adamts4, Adamts8, Adamtsl2, Adap1, Adap2, Adck5, Adcy4, Adcy8, Adgra1, Adgrf3, Adgrg4, ADH1B, Adh7,
Adora1, Adpgk, Adra1a, Aebp2, Aen, Afmid, Aga, Agl, Agmat, Agpat2, Agtr1a, Agxt2, Ahi1, Aif1, Aimp2, Aire, Ak7, Ak8, Akap3, Akap8l, Akr1b10, Akr1e1, Alcam, Alg12, Alg2,
Alkbh6, Aloxe3, Alpk3, ALPP, Als2cl, Alyref, Ambp, Ambra1, Amh, Amhr2, Amigo1, Amn1, Ampd2, Ampd3, Anapc5, Ang, Angptl3, Angptl6, Ankk1, Ankle1, Ankra2, Ankrd22, Ankrd24, Ankrd34c, Ankrd40cl,
Ankrd54, Anks3, Ano4, Ano5, Anp32b, Antxrl, Anxa11, Anxa6, ANXA8L1, Ap1s1, Ap4s1, Apba2, Apcdd1, Aph1b, Api5, Aplf, Apmap, Apoa1, Apol7a, Aqp11, Aqp2, Aqp5, Arap1, Areg, Arel1,
Arf1, Arfgap1, Arfgef3, Arg2, Arhgap24, Arhgap9, Arhgef1, Arhgef10l, Arhgef18, Arid1a, Arl10, Arl14, Arl6ip1, Armc3, Armc7, Arpc1b, Arpc2, Arsj, Arvcf, As3mt, Asap3, Asb16, Asb7, Asb9, Ascc2,
Asdurf, Asic2, Asic5, Asl, Aspdh, Asphd2, Ass1, Asz1, Atad1, Atad3a, Atf3, Atf6, Atf7ip, Atg10, Atg12, Atg14, Atg2a, Atg4a, Atg5, Atm, Atmin, Atoh7, Atp11b, Atp13a3, Atp2b4,
ATP5MGL, Atp5pb, Atp6ap2, Atp6v0a4, Atp6v1a, Atp6v1b1, Atp6v1c1, Atp6v1d, Atp6v1g3, Atp8a2, Atp8b1, Atrn, Rad54l, Avil, B3galt2, B3galt4, B3gnt2, B3gnt7, Bace2, Bag2, Bbs7, Bccip, Bcl10, Bcl11b, Bcl2l12,
Bdkrb1, Bdkrb2, Becn2, Bend3, Bend5, Best1, Bex3, Bglap, Bhlhe22, Birc2, Birc3, Birc5, Blcap, Bltp3b, Blzf1, Bmp2k, Bms1, Bnip3, Bnipl, Bola1, Bpi, Bpifa1, Bpifa2, Bpifb4, Bpifc,
Bpnt1, Brat1, Brcc3, Brd3, Brdt, Bricd5, Brk1, Brms1l, Bsph1, Btbd19, Btbd6, Btf3l4, Bub1b, Bud23, C1qtnf1, C1qtnf5, C2cd2l, C3ar1, C4a, C8a, Ca5a, Ca8, Cables1, Cacng6, Cacybp,
Calcr, Calhm6, Camk2g, Camsap2, Camta2, Capn10, Capn6, Capsl, Capstert, Capza3, Card6, Casp2, Catspere1, Catsperg2, Catsperz, Cavin1, Cavin2, Cbln2, Cbr1, Cbx1, Cbx7, Cby2, Cby3, Ccdc106, Ccdc112,
Ccdc120, Ccdc13, Ccdc15, Ccdc152, Ccdc158, Ccdc191, Ccdc198, Ccdc201, Ccdc34, Ccdc57, Ccdc59, Ccdc60, Ccdc74a, Ccdc81, Ccdc83, Ccdc89, Ccin, Ccl19, Ccl20, Ccl27a, Ccm2, Ccnl1, Ccnt1, Ccnt2, Ccnyl1,
Ccr1, Ccr3, CCZ1B, Cd164l2, Cd200r1, Cd209a, Cd22, Cd24a, Cd300c, Cd300lb, Cd300lf, Cd37, Cd52, Cd55, Cd59a, Cd74, Cd79a, Cdc20b, Cdc27, Cdc37l1, Cdc5l, Cdh12, Cdh15, Cdhr2, Cdhr3,
Cdk18, Cdk5rap1, Cdkl1, Cdkl4, Cdnf, Cdo1, Cdr2, Cdr2l, Cdrt4, Cdx4, Ceacam16, CEACAM21, Cela2a, Cend1, Cenpc1, Cenpl, Cep15, Cep192, Cep44, Cep57, Cep70, Cep72, Cep76, Cer1, Cercam,
Ces1g, CES2, Cfap141, Cfap206, Cfap276, Cfap45, Cfap54, Cfap65, Cfap69, Cfap90, CFC1B, Cfp, Cgref1, Chac2, Chchd1, Chchd2, Chchd4, Chek2, Chia1, Chlsn, Chordc1, Chrna6, Ciapin1, Ciart, Cib3,
Cidea, Cimap1a, Cimap1c, Cimip2a, Cirbp, Ciroz, Ckap2l, Cks1b, Clasp1, Clasp2, Clca2, CLCA4, Clcn1, Clcnka, Cldn18, CLDN34, Cldn7, Cldn8, Cldn9, Clec10a, Clec2d, CLEC4C, Cln3, Clnk, Clrn2,
Clstn1, Cmbl, Cmc1, Cmpk1, Cmpk2, Cmtm3, Cmtm4, Cmtm6, Cmtm8, Cnga4, Cnih4, Cnn3, Cnot11, Cntnap4, Cntrob, Coa7, Cog3, Col18a1, Col4a3, Col4a4, Col6a3, Col6a6, Colec11, Colec12, Colgalt1,
Commd1, Copa, Copg2, Coq10b, Coq5, Coq9, Cox4i1, Cox4i2, Cox7b2, Coxfa4, Cpa1, Cpa4, Cplx1, Cpne2, Cpne9, Cpsf2, Cpsf7, Cpxcr1, Crb1, Crcp, Crls1, Crocc, Crot, Cryba1, Crybb2,
Crybg2, Cryz, Csde1, Csf3, Csf3r, Csnk2b, Cspg4, Csrp1, Csrp3, Csta1, Cstb, CT45A10, CTAG1B, Ctnna2, Ctnnb1, Ctns, Ctr9, Ctsc, Cttn, Cttnbp2nl, Ctxn2, Ctxnd2, Cwc22, Cxadr, Cxcl12,
Cxcl13, Cxcl17, Cyb561d2, Ahrr, Cyp1a1, CYP2A7, CYP2F1, CYP2J2, Cyp2w1, Cyp39a1, CYP3A5, CYP4F12, Cyp4f18, Cyp4x1, Cyp7b1, Daglb, Dalrd3, Dand5, Dapp1, Dars2, Daw1, Dbh, Dcaf17, Dcakd, Dcbld2, Dcn,
Dctn5, Dcun1d1, Dcun1d4, Dcun1d5, Ddi2, Ddost, Ddx18, Ddx39a, Ddx51, Ddx55, Defa6, DEFB128, DEFB129, DEFB4B, Degs1, Degs2, Dele1, Dennd10, Dennd4c, Dennd6a, Denr, Depdc1a, Derl1, Dgat2, DGCR6L,
Dhh, DHRS4L2, Dhx35, Dhx38, Dhx58, Dido1, Dimt1, Diras1, Diras2, Dlc1, Dlec1, Dlk2, Dll4, Dlx6, Dmac1, Dmap1, Dmpk, Dmtf1, Dnaaf11, Dnaaf19, Dnaaf8, Dnaaf9, DNAH7, Dnaja3, Dnajb5,
Dnajc14, Dnajc15, Dnajc5, Dnajc5g, Dnajc8, Dnajc9, Dnase1l2, Dnase2a, Dnmt1, Dnmt3a, Dnmt3b, Dok7, Dolpp1, Dpf3, Dpm2, Dpm3, Dpp3, Dppa5a, Dpt, Dpy19l2, Drc4, Drd3, Drd4, Dsc3, Dse,
Dsg1a, Dspp, Dtd1, Dtwd2, Dusp10, Dusp19, Dusp29, Dydc2, Dync1li1, Dync2h1, Dync2i1, Dync2li1, Dynlrb1, Dynlrb2, DYNLT2, Dynlt2b, Dynlt3, E2f2, E2f7, Ear3, Ebag9, Echdc1, Eci1, Eci2, Ect2,
Edil3, Eea1, Eef1a2, Eef1b2, Efcab9, Efemp2, Efhc1, Egln2, Ehbp1, Ehmt2, Ei24, Eid2b, Eif1ax, Eif2a, Eif2b3, Eif2b5, Eif2s1, Eif4a3, Eif4g1, Elac2, Emc10, Emc2, Emc7, Emc8, Emsy,
Endov, Eno1, Eno2, Enpp3, Enpp5, Enpp7, Entpd1, Entpd3, Entpd4, Entpd6, Eomes, Epcam, Epgn, Epha4, Ephb4, Ephx3, Eppin, Epx, Erbb3, Erc2, Ercc5, Erfe, Eri2, Erich2, ERVFRD-1,
Esco2, Esr2, Esrp1, Esrra, Esrrg, Esyt3, Ethe1, Etv3l, Evl, Exosc2, Extl3, F2r, F3, Fa2h, Fabp12, Faim, Fam114a1, Fam13c, Fam167b, Fam170b, Fam171a1, Fam174a, Fam174b, Fam177a, Fam178b,
Fam181b, FAM236B, Fam8a1, FAM90A19, FAM9B, Fanci, Fasl, Fastkd1, Fastkd5, Fat1, Fat4, Fbxl15, Fbxo16, Fbxo8, Fbxw20, Fbxw9, Fcf1, FCGR2C, Fcgrt, Fcmr, Fcrl1, Fcrlb, Fcsk, Fem1c, Fen1,
Fev, Fezf2, Fgf11, Fgf13, Fgfr1, Fggy, Fibp, Ficd, Fis1, Fiz1, Fkbp11, Fkbp1b, FKBP1C, Fkbp5, Flii, Flna, Flrt3, Fmnl3, Fmo4, Fn1, Fndc7, Fnip2, Folr2, Foxb1, Foxi2,
Foxo4, Foxr1, Fpr2, Fra10ac1, Frem3, Fscn1, Fsd2, Fsip1, Fstl4, Ftcd, FTL, Fuca1, Fundc2, Fxyd4, Fyb2, Fyco1, Fyn, Fzd8, Fzd9, Fzr1, G3bp1, G6pc3, Gab2, Gabarap, Gabarapl1,
Gabra2, Gabrr2, Gad2, Gal3st3, Gal3st4, Galnt18, Galnt6, Galntl6, Galp, Galr1, Gask1a, Gbp2, Gbp6, Gca, Gcat, Gcdh, Gcgr, Gclc, Gcm1, Gdap1, Gdf15, Gdnf, Gdpd4, Gga2, GGTLC1,
Gigyf2, Gimap5, Gja5, Gja8, Glb1l2, Gldn, Gli3, Glipr1l1, Glis2, Glod4, Glp2r, Glul, Glyctk, Gml, Gmppb, Gmps, Gng11, GNG5B, Gnptg, Golm2, Golph3, Golt1a, Gpa33, Gpank1, Gpatch11,
Gpatch2, Gpatch8, Gpc4, Gpcpd1, Gpd1, Gpha2, Gphr, Gpr153, Gpr158, Gpr171, Gpr34, Gpr37l1, Gpr55, Gpr65, Gpr87, Gprc5c, Gprc5d, Gpx1, Gramd1a, Gramd4, Grap2, Grb7, Grhpr, Grik5, Grin3b,
Grina, Gripap1, Grk6, Grm4, Gsap, Gsdmc, Gstm1, Gsto1, Gsx2, Gtf2a2, Gtf2e1, Gtf2e2, Gtf3a, Gtpbp3, Gtpbp6, Gtse1, Gtsf1, Guca1b, Guca2a, Guca2b, Gzmb, H2ab2, H2ac20, H2ac21, H2ac4,
H2aj, H2al3, H2bc13, H2bc4, H2BW1, H3c13, H4C15, Hacd2, Hamp, Hao2, Hapln2, Hat1, Havcr1, HBA2, Hbq1a, Hbs1l, Hcfc1, Hcfc1r1, Hcfc2, Hcls1, Hcn4, Hdgf, Heatr5b, Heca, Hemk2,
Herpud1, Hes3, Hgh1, Hhatl, Hhipl1, Hhipl2, Hhla1, Hif3a, Hjv, HLA-DMB, Hmbs, Hmces, Hmgcs2, Hmgn5, Hnf1a, Hnrnpd, Hoxa13, Hoxb6, Hoxb8, Hoxc6, Hoxc8, Hpgds, Hpn, Hpx, Hrct1,
Hrnr, Hs3st3b1, Hs6st2, Hsd17b14, Hsd17b7, Hsd3b1, Hsh2d, Hspa12b, Hspa14, Hspb1, Hspbap1, Htr5a, Hus1, Hykk, Iba57, Icam4, Ice1, Icosl, Id4, Idh2, Idh3g, Ido1, Ido2, Ids, Idua,
Ifi211, Ifit1bl2, Ifit3, Ifna7, Ifnl2, Ift20, Ift70b, Ift74, Ift81, Iftap, Igfbp3, Igfbp5, Igsf8, Il10rb, Il17f, Il17ra, Il17rc, Il17re, Il1f10, Il1rapl2, Il1rl1, Il20, Il22, Il25, Il2rg,
Il5, Immt, Ina, Inhca, Inpp4a, Insc, Ints10, Ints15, Iqcc, Irak1, Irf4, Irgm1, Isl2, Ism2, Ist1, Itfg1, Itga4, Itga7, Itgad, Itgb4, Itih6, Itm2c, Itpkb, Izumo1, Izumo1r,
Jhy, Jkamp, Jmjd4, Jph3, Jph4, Jpt2, Kansl3, Kash5, Kat6b, Katna1, Kbtbd6, Kcna3, Kcnh8, Kcnj15, Kcnj3, Kcnmb3, Kcnn1, Kcnq1, Kcnt1, Kctd11, Kdelr2, Kdm4a, Kdm4c, Kdm6b, KHDC1L,
Khsrp, KIAA0040, Kif18a, Kif20b, Kif2c, Kif3b, KIR2DL4, Kirrel3, Klf1, Klf6, Klhdc1, Klhl11, Klhl12, Klhl13, Klhl25, Klhl28, Klhl3, Klhl9, Klk1, Klk11, Klk12, Klk6, Klrc1, Kmt2d, Kncn,
Kndc1, Kng1, Knl1, Kplce, Krit1, Krt10, Krt19, Krt33a, Krt4, Krt5, KRT6C, Krt72, Krt78, Krt8, Krt80, KRTAP10-11, KRTAP13-3, Krtap29-1, Krtap4-1, KRTAP4-3, KRTAP4-5, Krtap5-2, Ksr1, Kyat1, Kynu,
L1td1, L3mbtl2, L3mbtl4, Lair1, Lama4, Lancl1, Large2, Lars2, Lca5l, Ldb2, Ldha, Ldhb, Ldhd, Ldlr, Lef1, Lelp1, LGALS7B, Lgalsl, Lgi4, Lgmn, Lgr4, Lhfpl6, Lhx2, LILRB5, Limd1,
Limk2, Lipf, Lipg, Lipk, Lipt1, Tbx1, Lmntd1, Lmo2, Lnpep, LOC107987479, Lonp2, Lonrf3, LPA, Lpar1, Lpar6, Lpin1, Lpin2, Lpin3, Lratd2, Sap25, Lrcol1, Lrif1, Lrig1, Lrmda, Lrp12,
Lrpprc, Lrrc17, Lrrc30, LRRC37A2, Lrrc38, Lrrc3c, Lrrc49, Lrrc52, Lrrc66, Lrrtm3, Lrtm3, Lsmem1, Lta, Ltbp4, Luc7l, Lvrn, Lxn, Ly6e, Ly6g5c, Ly6g6f, LY6S, Lyg1, Lyn, Lynx1, Lypd5,
Lysmd4, LYZL2, Lzic, Lztfl1, M6pr, Mad2l1, Mad2l1bp, Magea10, Mageb6-ps, Magi2, Magix, Mall, Malrd1, Maml3, Man1c1, Man2c1, Maneal, Mansc4, Map2k5, Map3k11, Map3k21, Map4k2, Map7, Mapk14, Mapk3,
Mapk4, Mapkapk3, Mapre1, Marchf8, Mat2b, Matcap1, Mb21d2, Mboat1, Mcc, Mcemp1, Mchr1, Mcl1, Mcm4, Mcm7, Mcm8, Mcoln1, Mdm4, Med10, Med12l, Med15, Medag, Megf11, Megf6, Meiob, Meis2,
Metap1, Metap1d, Mettl15, Mettl24, Mettl4, Mettl8, Mettl9, Mfn2, Mfsd11, Mfsd2b, Mgarp, Mgp, Micu3, Miga1, Miga2, Mims1, Mindy4, MIURF, Mlh3, Mlkl, Mlst8, Mlxipl, Mmab, Mmachc, Mmd2,
Mmp13, Mmp19, Mmp28, Mmp3, Mnd1, Mob1a, Mpeg1, Mpg, Mphosph9, Mpnd, Mpp2, Mpp3, Mpst, Mpz, Mrap, Mrgpre, Mrgprf, Mrgprx1, Mri1, Mrm1, Mrm2, Mrm3, Mro, Mrpl11, Mrpl13,
Mrpl14, Mrpl30, Mrpl36, Mrpl37, Mrpl53, Mrpl58, Mrps18a, Mrps18b, Mrps24, Mrps26, Mrps27, Mrps30, Mrps31, Mrps33, Mrps35, Mrps6, Ms4a14, MS4A6A, Msantd2, Msantd5, Msantd7, Msh2, Msi1, Msrb1, Msrb2,
Mt4, Mta3, Mtch2, Mterf4, Mthfd2, Mthfd2l, Mtln, Mto1, Mtpn, Mtus1, Mtx1, Mul1, Musk, Mvd, Mvk, Mx1, Mxd3, Mybpc2, Mycbp2, Mycn, Myf5, Myl4, Mylk, Mylk3, Myo18b,
Myo1a, Myo1e, Nmi, Myo1h, Myo3b, Myo5a, Myo5b, Myof, Myoz1, Mzb1, Mzf1, Naa15, Naaladl1, Naf1, Nagk, Nagpa, Nanog, Nanos1, Nanos2, Nanos3, Nap1l5, Napb, Nat8, Nav2, Ncbp1, Ncln,
Ncoa3, Ncstn, Ndufa2, Ndufb1, Ndufb6, Ndufb8, Ndufc1, Ndufs1, Ndufs2, Ndufs4, Ndufs5, Ndufs6, Ndufs7, Ndufv1, Ndufv2, Neb, Neil3, Nell1, Nell2, Nfasc, Nfat5, Nfia, Nfkbid, Nfkbie, Nfkbiz,
Nfu1, Nfx1, Ngf, Nhp2, Nin, Nipal1, Nit2, Nkain1, Nkain3, Nlgn1, Nln, Nlrp10, Nlrp14, Nlrp1a, Nlrp4e, Nlrp5, Nlrp9b, Nme3, Nme4, Nme8, Nmnat1, Nmt1, Nobox, Noc4l, Nol6,
Nol8, Nol9, Nop14, Nop56, Nop58, Nopchap1, Nox1, Noxo1, Npepl1, Nphp3, Nphs1, Nphs2, Npnt, Npr2, Nprl2, Nptn, Npy2r, Nr2f2, Nr3c2, Nrbf2, Nrg2, Nrgn, Nrip1, Nt5c, Ntmt1,
Ntmt2, Ntsr1, Nucb2, Nudcd3, Nudt12, Nudt13, Nudt16, Nudt18, Nudt5, Nufip1, Nup133, Nup35, Nutf2, Nvl, Nxpe4, Nxph2, Nxt2, Oaf, Oas1b, Obp2b, Ocstamp, Odad2, Odf1, Ogfod2, Ogg1,
Olfml1, Oosp2, Opcml, Or10a3, Or10ad1, OR10AG1, Or10g3, Or10g9, OR10H2, OR10K1, Or10v1, Or11h4, Or11h7, OR14A2, OR14C36, OR1A2, Or1b1, Or1j4, OR2A1, Or2a25, Or2ag2, OR2AJ1, OR2AK2, OR2AP1, Or2d2,
Or2h1, OR2T5, Or2w3, Or2y1, OR4A16, Or4b1, Or4c11, Or4c15, OR4C16, OR4C45, OR4C46, OR4C6, Or4d1, Or4d10, Or4d5, Or4e1, Or4f17, Or4k15, OR4X2, Or51f2, Or51q1, OR51V1, Or52n2, Or52n4, Or52n5,
Or52p1, Or52r1, Or56a4, Or56b1, OR5AC2, Or5al1, Or5an1, Or5b12, Or5b21, Or5b3, Or5c1, Or5d14, Or5d16, Or5d18, Or5d3, OR5H15, Or5k3, OR5M1, OR5P2, OR5P3, OR5T2, OR5T3, Or6b3, Or6c6, Or6c65,
Or6c70, OR7A17, OR7D4, OR7E24, OR7G1, OR7G2, Or8d1, Or8d2, OR8G5, OR8H3, Or8k1, Or8k3, Or9i1, Orc6, Ormdl1, Oscp1, Oser1, Ostn, Otop3, Mia, Otud5, Otud6b, Otulinl, Ovca2, Ovch2,
Oxct1, Oxct2a, Oxgr1, P4ha2, P4hb, Pa2g4, Pabir2, Pabpc1l2b, Pabpc6, Pacrgl, Pacsin2, Pafah1b3, Pagr1a, Palb2, Palm3, Panx3, Papln, Pappa, Papss1, Paqr5, Paqr7, Pard3, Pard6g, Parl, Parp8,
Pate2, Pcare, Pcdh15, Pcdh17, Pcdh20, Pcdha11, Pcdha12, Pcdha9, Pcdhb16, Pcdhb3, Pcdhb4, Pcdhb5, Pcdhb7, Pcdhga1, Pcdhga10, Pcdhga5, Pcdhga7, Pcdhgb1, Pcdhgb7, Pcgf5, Pcnp, Pcnx3, Pcnx4, Pcolce, Pdcd2,
Pdcl, Pde11a, Pde1a, Pde1b, Pde3a, Pde4c, Pde6b, Pde7b, Pdgfa, Pdlim7, Pdp2, Pdpk1, Pdpn, Pebp4, Pecr, Peds1, Pemt, Per2, Percc1, Pex2, Pex26, Pfdn5, Pfkfb1, Pfkfb2, Pfkfb4,
Pfkl, Pfkp, Pfn3, Pgap1, Pgghg, Pgk1, Pgpep1l, Pgr, Phactr1, Phb1, Phf11, Phf24, Phf5a, Phkb, Phlda2, Phospho1, Phtf1, Picalm, Pidd1, Pierce1, Pif1, Pigbos1, Pigg, Pigk, Pigm,
Pigo, Pigr, Pih1d1, Pim2, Pip4k2c, Pip5k1a, Pja1, Pkib, Pla2g12b, Pla2g2c, Plac8, Plagl1, Plb1, Plcd1, Plcd3, Plcd4, Plch1, Plcl2, Plekha6, Plekha8, Plekhh1, Plekhh2, Plekho2, Plet1, Plin3,
Plin4, Pln, Plod1, Plod2, Plp2, Plppr2, Plppr4, Plscr1, Pmel, Pmepa1, Pmpcb, Pms1, Pms2, Pmvk, Pnkd, Pnma8b, Pnoc, Pnpt1, Poc1b, Poglut3, Pola2, Pold4, Poldip3, Polg2, Polr1g,
Polr2g, Polr2k, Pom121l12, Pomp, Potefam1, Pou2af1, Pou3f1, Pou5f1, Pou5f2, Ppcs, Ppil2, Ppil6, Ppm1d, Ppm1e, Ppm1k, Ppp1cb, Ppp1r10, PPP1R2B, Ppp1r37, Ppp1r3c, Ppp2cb, Ppp2r2c, Ppp2r5a, Ppp2r5e, Ppp4r3c1,
Ppp6c, Ppt2, PRAMEF7, Prap1, Prdx5, Prickle1, Prkab2, Prkar1a, Prkar2a, Prkcd, Prkch, Prkcsh, Prkd2, Prkdc, Prl, Prlh, Prmt8, Prodh2, Prorp, Proser2, Prpf38a, Prr15l, Prr22, PRR23B, Prrc2a,
Prrt2, Prss16, Prss2, Prss21, Prss36, Cap1, Psd4, Psen1, Psma1, Psma5, Psma7, Psma8, Psmb3, Psmb6, Psmd13, Psmd14, Psmd4, Psmd6, Psme3, Psmg1, Psmg3, Psors1c2, Pspc1, Ptbp2, Ptcd2,
Ptgds, Ptges3, Ptgfrn, Ptgir, Pthlh, Ptp4a1, Ptpn1, Ptprq, Ptrh2, Ptx4, Pudp, Pvrig, Pwp1, PWWP4, Pxdn, Pxt1, Pxylp1, Pym1, Pzp2, Qars1, Qrfp, Qrfpr, Rab12, Rab22a, Rab29,
Rab31, Rab33b, Rab38, Rab3b, Rab8a, Rabl3, Rad51ap2, Raet1e, Rag1, Ralgds, Raly, Ranbp10, Ranbp2, Rapgef3, Rasa3, Rasef, Rasgef1a, Rasgrp4, Rasl12, Rassf10, Rb1, Rbbp4, Rbck1, Rbm17, Rbm38,
Rbm4, Rbm42, Rbm44, Rbm5, Rbmxl1, RBMY1D, Rbpms2, Rcan1, Rcan3, Rcc1, Rccd1, Rd3, Rdh11, Rdh16, Rdh8, Rdm1, REG1A, REG1B, Reg4, Reps1, Rergl, Retnlb, Rexo1, Rexo5, Rfc5,
Rgs18, Rgs19, Rgs5, Rgsl1, Rhobtb2, Rhod, Rhof, Rhoj, Ribc1, Rimbp2, Rims4, Ripor3, Rlig1, Rlim, Rmc1, Rmdn2, Rnase1, Rnase10, Rnase13, Rnaseh1, Rnf10, Rnf11, Rnf121, Rnf125, Rnf126,
Rnf144a, Rnf183, Rnf207, Rnf26, Rnf31, Rnf7, Rngtt, Rnmt, Rogdi, Rora, Rorc, Rpa3, Rpe65, Rpl23, Rpl27, Rpl35, Rpl39, Rpl4, Rpp21, Rpp25, Rpp25l, Rprd1a, Rprd1b, Rps15, Rps15a,
Rps5, Rps6ka1, Rps6ka4, Rps6ka5, Rps7, Rpusd1, Rras2, Rrp1b, Rsph1, Rsph4a, Rsph6a, Rspo2, Rtcb, Rtl8c, Rtn3, Rtraf, Rundc3a, Rusc1, Ruvbl2, Rwdd2b, Rxfp1, Ryr1, S100a6, S100a8, S100a9,
S100g, S100z, S1pr5, Samd11, Sap18, Sars1, Saxo1, Saxo5, Sbds, Sbno2, Scaf8, Scamp2, Scamp3, Scarb1, Sccpdh, Scd1, Scg3, SCGB1C2, Scin, Scml4, Scn3a, Scn8a, Scrn2, Sdhaf1, Sdhaf4,
Sdhb, Sdr9c7, Sec16a, Sec22b, Sec24c, Sec61b, Sectm1b, Sele, Selenom, Selplg, Sema3e, Sema4f, Senp5, Senp6, Sepsecs, Septin12, Septin3, Septin6, SERHL2, Serinc2, Serinc3, Serinc5, Serp1, SERPINA1, SERPINA3,
Serpina9, SERPINB1, Serpinb10, SERPINB3, Serpinb6a, Serpinb9, Setdb1, SETSIP, Sez6l2, Sf3b1, Sf3b5, Sf3b6, Sfmbt2, Sft2d1, SGO2, Sgpp2, Sgta, Sgtb, Sh2b2, Sh2d3c, Sh2d7, Sh3bgrl, Sh3gl1, Sh3pxd2a, Sh3rf2,
Shcbp1, Shisa3, Shisa4, Shisal2b, Shkbp1, Shq1, Shroom2, Siglec1, Sik2, Sike1, Sim1, Sipa1l3, Sirpb1a, Sirt3, Siva1, Slamf1, Slc10a5, Slc12a6, Slc13a1, Slc16a11, Slc16a4, Slc17a7, Slc18b1, Slc1a1, Slc22a13,
SLC22A9, Slc23a3, Slc24a4, Slc25a12, Slc25a15, Slc25a16, Slc25a38, SLC25A52, Slc2a5, Slc2a9, Slc34a2, Slc35b4, Slc35c1, Slc35e4, Slc35f2, Slc35f5, Slc35f6, Slc35g2, Slc35h1, Slc38a1, Slc3a2, Slc41a1, Slc44a2, Slc44a4, Slc49a4,
Slc4a10, Rft1, Slc5a12, Slc5a3, SLC60A2, Slc66a1, Slc67a1, Slc6a1, Slc6a18, Slc6a20b, Slc6a3, Slc6a4, Slc6a5, Slc6a8, Slc7a4, Slc7a7, Slc8a1, Slc9a5, Slc9a7, SLC9C2, SLCO1A2, SLCO1B1, Slco2b1, Slco4c1, SLCO6A1,
SLFN11, SLFN12L, Slpi, SLX1A, Smad4, Smad5, Smarcb1, Smc5, Smchd1, Smim10l1, Smim11, Smim13, Smim33, Smim34, Smim35, Smim39, Smpd2, Smtn, Smyd5, Snap29, Snapin, Sned1, Snip1, Snrnp25, Snrpd2,
Sntg2, Snw1, Snx11, Snx14, Snx21, Snx30, Sod3, Son, Sorbs1, Sorcs2, Sos1, Sox30, Sp9, Spaca6, Spag11a, Spag17, Spam1, Sparc, Spata2, SPATA31F1, Spata31h1, Spata6, Spata6l, Spats2l, Specc1,
Spef2, Spg11, SPIN2B, Spin4, Spindoc, Spink8, SPINK9, Spint1, Spint4, Spmap2l, Spmip11, Spmip2, Spmip4, Spmip5, Spns1, Spop, Sppl2a, Sprr3, Spryd3, Spta1, Sptssa, Srgap2, Srgn, Srms, Srpk2,
Srpx, Srsf10, Srsf9, Ssh3, Ssr2, Ssr3, Ssr4, Sst, Sstr1, SSX4B, St6gal2, St6galnac3, Stab1, Stard5, Stard8, Steap3, Steap4, Stk25, Ston2, Stox1, Stra6, Stt3a, Stub1, Stx12, Stx18,
Stx1a, Styx, Sugp2, SULT1C4, Sult2a1, Supt20, Surf1, Surf2, Svil, Svs3a, Sybu, Sycp1, Sycp2, Sycp3, Sync, Syndig1, Syne4, Syngr1, Syt15, Syt9, Sytl2, Szrd1, Tab3, Tacr1, Tacr3,
Taf2, Taf9, Tango2, Tardbp, Tas1r1, TAS2R10, TAS2R13, Tas2r138, TAS2R14, Tas2r146-ps1, Tbc1d10a, Tbc1d32, Tbc1d7, Tbc1d8, Tbc1d8b, Tbcc, Tbr1, Tbrg4, Tbx20, Tcea3, Tceal6, Tcf20, Tcf7l2, TCL1B, Tctn3,
Tdrd12, Tdrd7, Tecta, Tefm, Tekt2, Telo2, Tenm2, Tenm4, Tent5b, Tesc, Tespa1, Tex10, Tex11, Tex19.1, Tex51, Tfap2c, Tfeb, Tff2, Tfpi2, Tfr2, Tgfbr3, TGIF2LY, Tgm3, Thada, Thbd,
Thbs3, Thbs4, Thoc6, Thy1, Tiam1, Ticam1, Tigd3, Timm17a, Tipin, Tk1, Tkt, Tll2, Tlr2, Tlr7, Tm2d1, Tm4sf20, Tm4sf5, Tm9sf2, Tmbim6, Tmc3, Tmem115, Tmem123, Tmem140, Tmem14a, Tmem150b,
Tmem169, Tmem185a, Tmem186, Tmem200c, Tmem207, Tmem218, Tmem233, Tmem236, Tmem240, Tmem258, Tmem259, Tmem26, Tmem33, Tmem38b, Tmem69, Tmem86b, Tmem89, Tmprss4, Tmprss5, Tmsb10, Tmt1a, Tmtc1, Tmub2, Tnfaip1, Tnfaip2,
TNFRSF10D, Tnfrsf13b, Tnfsf10, Tnni3, Togaram1, Tomm20l, Tomm22, Tomm34, Tomm40l, Top1mt, Tor1b, Tox2, Tox4, Tpd52l1, Tpgs1, Tpm1, Tpm4, Tpst2, Tpte, Traf3ip2, Tram1, Tram2, Treml2, Trim13, Trim2,
TRIM22, Trim38, Trim43b, Trim5, TRIM6-TRIM34, Trim60, Trim61, Trim66, Trim68, Triml1, Trmt10b, Trmt6, Trmu, Trnt1, Trp53inp2, Trp53rkb, Trpv1, Trub2, Tsc22d4, Tsks, Tspan10, Tsr1, Tsr3, Tssk4, Tssk6,
Tstd1, Ttc34, Ttc9, Ttf2, Tti1, Ttll6, Ttll9, Ttr, Tub, Tuba4a, Tubb4a, Tubgcp3, Tulp4, Twist2, Txn2, Txnl1, Txnl4b, Tyr, Tysnd1, Tyw2, Uba1, Ubap2, Ube2d3, Ube2e2, Ube2q2,
Ube2u, Ube2v2, Ube4a, Ubl4a, Ubl5, Ubox5, Ubxn2a, Ubxn2b, Ufsp1, Ugp2, UGT1A3, Ugt1a6a, Ugt1a7c, Uhmk1, Uhrf1, Ulk2, Ulk4, Umad1, Umps, Unc13b, Unc13d, Unc79, Uqcc1, Uqcc5, Uqcr10,
Uqcr11, Uqcrc2, Uqcrh, Urod, Ush2a, Ushbp1, Usp28, Usp29, Usp32, Usp39, Usp48, Usp49, Utp15, Utp3, Uvrag, Vangl2, Vasn, Vcpkmt, Vegfc, Vgll4, Vhl, Vmp1, VN1R4, VN1R5, Vpreb1a,
Vps18, Vps28, Vps35, Blm, Vps72, Vrtn, Vsig1, Vsig2, Vsig4, Vta1, Vtn, Vwa3a, Vwa5a, Wasf3, Wdfy4, Wdr37, Wdr45, Wdr48, Wdr5, Wdr55, Wdr59, Wdr62, Wdr7, Wdr70, Wdr77,
Wfdc1, Wnk3, Wnt10b, Wnt3, Wnt8a, Wrap73, Wrnip1, Wtap, Wwox, Xbp1, Xkrx, XNDC1N, Rad51, Xrcc4, YAE1, Yju2, Ypel5, Zan, Zbed6, Zbtb26, Zbtb37, Zbtb7c, Zbtb8os, Zc2hc1c, ZC3H11C,
Zc3h13, Zc3h3, Zc3h7b, Zc3h8, Zc3hav1, Zcchc8, Zdhhc1, Zdhhc15, Zdhhc16, Zdhhc5, Zeb2, Zfand2b, Zfp106, Zfp14, Zfp148, Zfp260, Zfp28, Zfp30, Zfp341, Zfp346, Zfp385c, Zfp42, Zfp521, Zfp524, Zfp574,
Zfp575, Zfp579, Zfp598, Zfp609, Zfp639, Zfp654, Zfp74, Zfp768, Zfp775, Zfp865, Zfp879, Zfp90, Zfpm1, Zic3, Zik1, Zkscan14, Zkscan4, Zkscan6, Zkscan7, Zmynd10, Zmynd12, Zmynd8, ZNF205, ZNF213, ZNF233,
ZNF274, ZNF286A, ZNF34, ZNF420, ZNF429, ZNF510, ZNF561, ZNF688, ZNF724, ZNF747, ZNF77, ZNF780A, ZNF845, ZNF892, Zp2, Zp3, Zrsr2, Zscan10, Zscan18, Zscan25, Zup1, Zw10
